# positive regulation of focal adhesion disassembly

Organism: Homo sapiens
Source: Gene Ontology annotations
Aspect: biological process
Evidence codes: IEA electronic annotation; IMP mutant phenotype; ISS sequence or structural similarity

Any process that activates or increases the frequency, rate or extent of disaggregation of a focal adhesion into its constituent components.

Genes annotated directly (8):
- PIK3R1 (phosphoinositide-3-kinase regulatory subunit 1): involved in, ISS; IEA
- RHOU (ras homolog family member U): involved in, IMP PMID:26598620
- PAK4 (p21 (RAC1) activated kinase 4): involved in, IMP PMID:26598620
- ARF6 (ARF GTPase 6): involved in, ISS (occurs in keratinocyte; occurs in focal adhesion); IEA
- DUSP3 (dual specificity phosphatase 3): involved in, IMP PMID:28759036
- MAP4K4 (mitogen-activated protein kinase kinase kinase kinase 4): involved in, ISS (occurs in keratinocyte; occurs in focal adhesion) PMID:25490267
- MAPRE2 (microtubule associated protein RP/EB family member 2): involved in, IEA; ISS (occurs in keratinocyte; occurs in focal adhesion) PMID:25490267
- IQSEC1 (IQ motif and Sec7 domain ArfGEF 1): involved in, ISS (occurs in keratinocyte; occurs in focal adhesion); IEA

Identifier: GO:0120183
Parent terms: is a regulation of focal adhesion disassembly; is a positive regulation of cell-substrate junction organization
Regulates: positively regulates focal adhesion disassembly
